Organism: Homo sapiens
Source: Enrichr library Rare Diseases AutoRIF ARCHS4 Predictions
Set type: genes associated with a disease
Resource: https://amp.pharm.mssm.edu/geneshot/

Genes (200):
NAT2, CYP11B1, APOH, KCNQ1, SEC16B, CFB, RBP4, C9, F2, CTSA, GNS, F12, UGT2B7, ITIH3, HSD17B6, AMBP, FDXR, HGD, MYO7A, SLC38A10, ZC3H12A, PON1, HGFAC, C6, CYP2C9,
HPX, C4B, BHMT2, TOM1, CYP11A1, SRC, PCK1, RP4-608O15.3, ANGPTL3, G6PC1, FTCD, HPD, TMT1A, ITIH1, CYP4F2, ACSM5, GRAMD1B, AGXT, SERPINC1, CYP4A11, MST1, SAA4, RARRES2, OAF, HAO1,
FCGRT, ABCB4, NR1H4, OSGIN1, FURIN, PROC, TAT, CYP27A1, GJB1, C4BPA, HPN, SLC47A1, PLG, ALAS1, AGXT2, APCS, C4A, ORM2, SERPINA1, ACSM2A, SLC2A2, ITIH4, ADH1A, STAR, ABCD1,
HSD3B2, MBL2, MAP3K5, F11, OGFR, C2, SDS, UGT2B4, GCKR, MGAT1, SERPINF2, APOC4-APOC2, H6PD, TNIP1, HRG, PIM3, AVPR1A, PCSK6, ACADVL, HPR, PAH, SLC25A47, C8B, RAB20, ASGR2,
SCAP, ADH1C, A1BG, SCARB1, GPT, CYP2C8, C3P1, SLC66A2, APOC1, ADH4, NINJ1, ORM1, TMEM176A, LYVE1, MTND4P20, C3, SLC22A1, FDX1, SLC23A2, CFHR5, CYP2E1, SELENOP, FOSL2, VTN, POR,
DPYS, ALB, MAN2B1, CIMIP2B, BCL3, APOE, CFHR3, ALDH4A1, DHCR24, GYS2, NUCB1, CYP21A2, OTC, EPHX1, PCK2, AADAC, FOXO4, AFM, ABCG8, CFHR2, SLCO1B1, GLYCTK, ARHGEF10L, CPB2, KNG1,
RGN, SLC38A3, TNXA, CYP2D6, CEBPB, NAGLU, FCN2, SERPINA5, AMDHD1, APOA5, F9, C8A, CYP17A1, GAA, UROC1, SLC22A7, ADH6, SBNO2, F7, TDO2, AOX1, APOC3, INHBC, UGT1A4, NR1I2,
ALDH3A2, ARG1, PC, TMPRSS6, HAO2, FGA, FGB, CYP8B1, C7, GAK, ATF5, FGL1, APOC2, SERPINA4, FLVCR2, ACSM2B, NR5A1, AKR1C4, SULT2A1, DOT1L, GRAMD1A, PLGLB2, PRODH2, MAT1A, RP5-966M1.6

Gene list: ACTH deficiency
